Organism: Rattus norvegicus
Source: Alliance of Genome Resources disease annotations
Evidence codes: IEA electronic annotation

Associated genes (2):
- Mx1 (MX dynamin like GTPase 1): implicated via orthology, IEA based on VPS1 (Sce)
- Dnm2 (dynamin 2): implicated via orthology, IEA based on DNM2 (Hsa)

Disease: Charcot-Marie-Tooth disease dominant intermediate B
A Charcot-Marie-Tooth disease intermediate type that has material basis in mutation in the gene encoding dynamin-2 (DNM2).
Identifier: DOID:0110197
Synonyms: Charcot-Marie-Tooth Neuropathy, Dominant Intermediate B; CMTDI1; CMTDIB; DI-CMTB; DNM2-related intermediate Charcot-Marie-Tooth neuropathy
Parent terms: is a Charcot-Marie-Tooth disease intermediate type; is a autosomal dominant disease
